Organism: Homo sapiens
Source: Enrichr library Rummagene transcription factors
Set type: gene sets mined from supplementary tables of open-access papers
Resource: https://rummagene.com/

Genes (32):
GNAQ, PIK3R1, RB1, KRAS, BRCA2, STK11, GATA2, ATM, WT1, NOTCH1, NF2, TET2, GATA3, PAX5, MED12, CDH1, CTNNB1, TSC2, TP53, BRCA1, CDKN2A, SMARCB1, PTEN, FBXW7, KDR,
ERBB2, DNMT3A, NFE2L2, KIT, MSH2, NF1, PTCH1

Set: PMC8639101-pone.0260089.s001.xlsx-ST12-Unnamed 10 KLF6
Study: PMC8639101
